Organism: Homo sapiens
Source: MSigDB 2026.2.Hs, GO biological process

Members (95):
ABCA1, ABL2, ACER2, ALDH1A2, ANKK1, AQP1, AQP3, ASCL1, ASXL1, ATM, BMP6, BRINP1, BRINP2, BRINP3, CD38, CDKN2D, COL1A1, CREB1, CTSH, CYP26A1, CYP26B1, DRD2, DUSP1, EPHA3, FGFR2,
FZD10, FZD4, FZD7, GATA4, GATA6, GSK3B, HAND2, HSD17B2, HTRA2, IGF2R, IGFBP2, IGFBP7, KLF4, LEP, LRAT, LTK, LYN, MEIOSIN, MICB, MMP2, MYB, NCOA1, NDUFA13, OSR1, OVCA2,
OXT, PAX2, PTCH1, PTK2B, PTK6, PTK7, RARA, RARG, RBP4, RET, RORB, RXRA, RXRB, SERPINF1, SLC6A4, SNRNP70, SNW1, SOX9, SP100, SREBF1, STRA8, TAT, TBX1, TBX2, TESC,
TFRC, TIE1, TMEM161A, TNF, TRIM16, TWF2, WNT10B, WNT11, WNT2, WNT3, WNT3A, WNT5A, WNT5B, WNT6, WNT7B, WNT8A, WNT8B, WNT9A, WNT9B, ZNF35

Gene list: GOBP_RESPONSE_TO_RETINOIC_ACID
response to retinoic acid
Exact source: GO:0032526
